microRNA set: GO0003014 renal system process
Species: Rattus norvegicus
Database: miEAA, miRWalk GO mature

microRNAs (3):
rno-miR-15b-5p, rno-miR-1-3p, rno-miR-16-5p
